# hepoxilin-epoxide hydrolase activity

Organism: Homo sapiens
Source: Gene Ontology annotations
Aspect: molecular function
Evidence codes: ISS sequence or structural similarity

Catalysis of the reaction: (5Z,9E,14Z)-(8x,11R,12S)-11,12-epoxy-8-hydroxyicosa-5,9,14-trienoate + H2O = (5Z,9E,14Z)-(8x,11x,12S)-8,11,12-trihydroxyicosa-5,9,14-trienoate.

Genes annotated directly (1):
- ALOX12 (arachidonate 12-lipoxygenase, 12S type): enables, ISS

Identifier: GO:0047977
Parent terms: is a epoxide hydrolase activity
